GO term: regulation of membrane permeability
Species: Arabidopsis thaliana
Database: Gene Ontology annotations
Description: Any process that modulates the frequency, rate or extent of the passage or uptake of molecules by a membrane.
Identifier: GO:0090559
Parent terms: is a regulation of biological quality
Child terms with annotated genes: regulation of mitochondrial membrane permeability (5)
Aspect: biological process
Evidence codes: IDA direct assay

Genes annotated directly (2):
- ERD10 (Dehydrin family protein): involved in, IDA PMID:18359842
- ERD14 (Dehydrin family protein): involved in, IDA PMID:18359842

Further genes annotated to more specific terms (5):
AAC3, AAC1, ER-ANT1, PM-ANT, AAC2
